# disordered domain specific binding

Organism: Macaca mulatta
Source: Gene Ontology annotations
Aspect: molecular function
Evidence codes: IEA electronic annotation

Binding to a disordered domain of a protein.

Genes annotated directly: enables, IEA (20):
AP2A2, CLTC, CTNNB1, FKBP8, FYN, GAPDH, HSP90AA1, HSP90AB1, KCNA1, KEAP1, MDM2, NCOA3, NUMA1, PPIL1, RB1, RRM1, SMAD2, SMTNL1, TEAD2, TP53

Identifier: GO:0097718
Parent terms: is a protein domain specific binding
